Gene set: Activation of NIMA Kinases NEK9, NEK6, NEK7
Species: Homo sapiens
Database: Harmonizome dataset Reactome Pathways 2024
Link: https://reactome.org/PathwayBrowser/#/R-HSA-2980767
Set type: pathway
Association: protein-pathway associations from curated pathways
Measurement: association by literature curation

Genes (7):
- CCNB1 (cyclin B1)
- NEK9 (NIMA related kinase 9)
- PLK1 (polo like kinase 1)
- CDK1 (cyclin dependent kinase 1)
- NEK7 (NIMA related kinase 7)
- CCNB2 (cyclin B2)
- NEK6 (NIMA related kinase 6)
